Self-reported migrain 20002 1265
Homo sapiens, Enrichr library UK Biobank GWAS v1

Set type: genes mapped to variants associated with a trait
Resource: https://www.ukbiobank.ac.uk/tag/gwas/

Genes (17):
CALCA, TMEM51, MRGPRE, MRPS6, FHL5, PRDM16, CPS1, SPATA31D1, TRPM8, GJA1, SLC24A3, SUGCT, ASTN2, STAT6, ZBTB20, TSPAN2, MEF2D
